# ubiquitin-like modifier activating enzyme activity

Organism: Candida parapsilosis CDC317
Source: Gene Ontology annotations
Aspect: molecular function
Evidence codes: IEA electronic annotation

Catalysis of the activation of small proteins, such as ubiquitin or ubiquitin-like proteins, through the formation of an ATP-dependent high-energy thiolester bond.

Genes annotated directly: enables, IEA (8):
- CPAR2_603620 (NEDD8-activating protein)
- CPAR2_201070 (E1 ubiquitin-activating protein)
- UBA1 (E1 ubiquitin-activating protein)
- UBA2 (E1 ubiquitin-activating protein)
- CPAR2_501720 (uncharacterized protein)
- UBA4 (Uba4p)
- CPAR2_213610 (tRNA threonylcarbamoyladenosine dehydratase)
- APG7 (Apg7p)

Identifier: GO:0008641
Parent terms: is a ligase activity, forming carbon-sulfur bonds; is a catalytic activity, acting on a protein; is a ATP-dependent activity
